RARB (Homo sapiens): relations recorded in curated interaction databases

RARB interacts with APP (BIND); ARID1A (BioGRID) [PMID 17363140]; ASXL1 (IntAct) [PMID 16606617]; ATF2 (BIND) [PMID 15546613]; CCNDBP1 (IntAct/BioGRID) [PMID 32296183]; CCNH (IntAct/BioGRID) [PMID 21988832]; CEBPA (BIND/BioGRID) [PMID 9817600, 15588942]; CEBPB (BioGRID) [PMID 9817600]; CEBPD (BIND) [PMID 15588942]; CEBPE (BIND) [PMID 15588942]; CREBBP (BIND) [PMID 15619633]; DISC1 (IntAct) [PMID 31413325]; DNMT1 (BIND) [PMID 15688037]; DNMT3A (BIND) [PMID 15688037]; DNMT3B (BIND) [PMID 15688037]; E2F1 (BIND) [PMID 10766737, 11799067]; E2F2 (BIND) [PMID 10766737]; E2F3 (BIND) [PMID 10766737]; E2F4 (BIND) [PMID 10766737, 11799067, 15525513, 15782160]; ELP3 (BIND) [PMID 15616580]; ESR1 (IntAct) [PMID 25604459]; ESR2 (IntAct) [PMID 25604459]; GATA3 (IntAct/BioGRID) [PMID 20211142]; H3-4 (BIND) [PMID 15619633, 16025112]; H4C1 (BIND) [PMID 15688037].
RARB interacts with H4C11 (BIND) [PMID 15688037]; H4C12 (BIND) [PMID 15688037]; H4C13 (BIND) [PMID 15688037]; H4C14 (BIND) [PMID 15688037]; H4C15 (BIND) [PMID 15688037]; H4C16 (BIND) [PMID 15688037]; H4C2 (BIND) [PMID 15688037]; H4C3 (BIND) [PMID 15688037]; H4C4 (BIND) [PMID 15688037]; H4C5 (BIND) [PMID 15688037]; H4C6 (BIND) [PMID 15688037]; H4C8 (BIND) [PMID 15688037]; H4C9 (BIND) [PMID 15688037]; HACE1 (BioGRID) [PMID 19350571]; HDAC1 (BIND) [PMID 15619633, 15688037]; HDAC2 (BIND) [PMID 15619633]; HDAC3 (BIND) [PMID 15619633]; HDAC4 (BIND) [PMID 15619633]; HDAC5 (BIND) [PMID 15619633]; HES1 (BIND) [PMID 15546612]; HNF1A (BIND) [PMID 14988562]; HR (IntAct/BioGRID) [PMID 20211142]; HSPA9 (BioGRID) [PMID 22022577]; IL25 (IntAct) [PMID 33179750]; IL31 (IntAct) [PMID 33179750].
RARB interacts with ITGB1BP2 (IntAct/BioGRID) [PMID 25036637]; JUN (BIND) [PMID 15546613]; KAT2B (BIND) [PMID 15616580]; KRT25 (BIND) [PMID 15546612]; MAP6 (BIND/BioGRID/HPRD) [PMID 15604093]; MECP2 (BIND) [PMID 14633992]; MEOX2 (IntAct/BioGRID) [PMID 25416956]; NCOA1 (BIND/BioGRID/HPRD) [PMID 8754792, 15604093, 17363140]; NCOA3 (HPRD) [PMID 12665583]; NCOR2 (BIND/BioGRID/HPRD) [PMID 12665583, 15604093]; NPM1 (BioGRID) [PMID 22022577, 28514442, 33961781]; NRIP1 (IntAct) [PMID 35914814]; PIAS2 (BIND) [PMID 15580267]; PML (BioGRID) [PMID 22022577, 28514442, 33961781]; PNRC1 (BIND/BioGRID/HPRD) [PMID 15604093]; POLR2A (BIND) [PMID 15546612]; PPARGC1A (IntAct/BioGRID) [PMID 32296183]; PRKD2 (BIND/IntAct/BioGRID) [PMID 15231748]; PSMC5 (BIND/IntAct/BioGRID) [PMID 15604093, 32296183]; RARA (IntAct/BioGRID) [PMID 22022577, 28514442, 33961781]; RBL2 (BIND) [PMID 15525513]; RBPJ (BIND) [PMID 15546612]; REST (BIND) [PMID 15035981]; RSPH1 (IntAct) [PMID 35914814]; RXRA (BioGRID/HPRD) [PMID 7565739, 15528208, 22022577].
RARB interacts with RXRB (BIND/IntAct/BioGRID/HPRD) [PMID 1331778, 15604093, 20211142, 25416956, 26871637, 32296183]; RXRG (BIND/IntAct/BioGRID/HPRD) [PMID 15604093, 20211142, 25416956, 31515488, 32296183]; SMAD2 (BIND/IntAct/BioGRID/HPRD) [PMID 15231748]; SMARCA4 (BIND) [PMID 15035981, 15616580]; SMARCA5 (BIND) [PMID 15616580]; SMARCC2 (BIND) [PMID 15035981]; SMARCD3 (BioGRID) [PMID 17363140]; SMARCE1 (BioGRID) [PMID 17363140]; SP1 (BIND) [PMID 15619633]; SP3 (BIND) [PMID 15619633]; SUPT16H (BIND) [PMID 15546612]; ZNF423 (IntAct) [PMID 19345331].